GO term: kainate selective glutamate receptor complex
Species: Gallus gallus
Database: Gene Ontology annotations
Description: An assembly of four or five subunits which form a structure with an extracellular N-terminus and a large loop that together form the ligand binding domain. The C-terminus is intracellular. The ionotropic glutamate receptor complex itself acts as a ligand gated ion channel; on binding glutamate, charged ions pass through a channel in the center of the receptor complex. Kainate receptors are multimeric assemblies of GluK1-3 (also called GluR5-7), GluK4 (KA1) and GluK5 (KA2) subunits.
Identifier: GO:0032983
Parent terms: is a ionotropic glutamate receptor complex; is a potassium channel complex; is a sodium channel complex
Aspect: cellular component
Evidence codes: IBA biological aspect of ancestor; IEA electronic annotation

Genes annotated directly (3):
- GRIK4 (glutamate ionotropic receptor kainate type subunit 4): part of, IBA; IEA
- GRIK1 (glutamate ionotropic receptor kainate type subunit 1): part of, IBA
- GRIK3 (glutamate ionotropic receptor kainate type subunit 3): part of, IBA
